GO term: chondrocyte differentiation
Species: Mus musculus
Database: Gene Ontology annotations
Description: The process in which a chondroblast acquires specialized structural and/or functional features of a chondrocyte. A chondrocyte is a polymorphic cell that forms cartilage.
Identifier: GO:0002062
Parent terms: is a cell differentiation; part of cartilage development
Child terms with annotated genes: chondrocyte development (32); chondrocyte differentiation involved in endochondral bone morphogenesis (17)
Aspect: biological process
Evidence codes: IBA biological aspect of ancestor; IDA direct assay; IEA electronic annotation; IEP expression pattern; IGI genetic interaction; IMP mutant phenotype; ISO sequence orthology; ISS sequence or structural similarity

Genes annotated directly (50):
- Runx3 (runt related transcription factor 3): acts upstream of or within, IGI with Runx2 PMID:22916278 | involved in, IBA
- Prkca (protein kinase C, alpha): acts upstream of or within, IDA (occurs in forelimb; results in acquisition of features of mesenchymal stem cell) PMID:17644814
- Osr1 (odd-skipped related transcription factor 1): involved in, IGI with Osr2 PMID:21262216
- Sox5 (SRY (sex determining region Y)-box 5): involved in, IMP PMID:11702786; IMP PMID:14993235
- Cst5 (cystatin D): acts upstream of or within, IDA (results in acquisition of features of chondrocyte) PMID:13679380
- Ext1 (exostosin glycosyltransferase 1): acts upstream of or within, IMP (part of bone development) PMID:20080592; IMP (part of limb development; part of limb bud formation) PMID:20404326; IMP (part of cartilage development) PMID:23458899; IMP PMID:28768899
- Bmp2 (bone morphogenetic protein 2): involved in, IEA; ISO
- Runx2 (runt related transcription factor 2): acts upstream of or within, IGI with Pth1r (occurs in tibia; results in acquisition of features of hypertrophic chondrocyte) PMID:16476422; IGI with Runx3 PMID:22916278; IMP PMID:22916278 | involved in, IBA
- Bmp4 (bone morphogenetic protein 4): involved in, IMP PMID:20059955
- Runx1 (runt related transcription factor 1): involved in, IBA
- Rb1 (RB transcriptional corepressor 1): involved in, IDA PMID:18638549
- Snx19 (sorting nexin 19): acts upstream of or within, IMP PMID:19877062 | involved in, IEA
- Adamts12 (ADAM metallopeptidase with thrombospondin type 1 motif 12): involved in, IGI with Adamts7 PMID:29618652; IEA
- Sox9 (SRY (sex determining region Y)-box 9): involved in, IMP PMID:15132997; IMP PMID:29644115; IDA PMID:32103177; IEP PMID:9119111; 2 more
- Hspg2 (perlecan (heparan sulfate proteoglycan 2)): acts upstream of or within, IMP (occurs in embryo; results in acquisition of features of chondrocyte) PMID:10545953; IMP (occurs in endochondral bone; results in acquisition of features of chondrocyte) PMID:10545953
- Shox2 (SHOX homeobox 2): acts upstream of or within, IMP PMID:22916278
- Gli2 (GLI-Kruppel family member GLI2): acts upstream of or within, IGI with Ift80 (results in acquisition of features of chondrocyte) PMID:23333501
- Ccn3 (cellular communication network factor 3): involved in, ISS; IBA; ISO; IEA
- Bmpr1a (bone morphogenetic protein receptor, type 1A): involved in, IDA PMID:24098149; IEA
- Tgfb1 (transforming growth factor, beta 1): involved in, ISS; IEA; ISO
- Matn1 (matrilin 1, cartilage matrix protein): acts upstream of or within, IMP PMID:16877353
- Cytl1 (cytokine-like 1): acts upstream of or within, IDA (occurs in forelimb) PMID:17644814
- Agrn (agrin): involved in, ISO
- Arid5a (AT-rich interaction domain 5A): acts upstream of or within, IDA PMID:21346191
- Sox6 (SRY (sex determining region Y)-box 6): involved in, IMP PMID:11702786; IMP PMID:14993235
- Mapk14 (mitogen-activated protein kinase 14): acts upstream of or within, IDA (occurs in forelimb; results in acquisition of features of mesenchymal stem cell) PMID:17644814 | involved in, IMP PMID:17202865
- Col11a2 (collagen, type XI, alpha 2): acts upstream of or within, IMP (occurs in limb long bone) PMID:11668593
- Slc39a14 (solute carrier family 39 (zinc transporter), member 14): acts upstream of, IMP PMID:21445361
- Hmga2 (high mobility group AT-hook 2): involved in, ISS; ISO
- Slc26a2 (solute carrier family 26 (sulfate transporter), member 2): involved in, IMP PMID:24302720
- Gpld1 (glycosylphosphatidylinositol specific phospholipase D1): involved in, IEP PMID:15946906
- Trps1 (transcriptional repressor GATA binding 1): acts upstream of or within, IGI with Bmpr1b PMID:18363966; IGI with Gdf5 PMID:18363966
- Osr2 (odd-skipped related 2): involved in, IGI with Osr1 PMID:21262216
- Mef2d (myocyte enhancer factor 2D): acts upstream of or within, IGI with Mef2c (occurs in sternum; results in acquisition of features of hypertrophic chondrocyte) PMID:17336904
- Creb3l2 (cAMP responsive element binding protein 3-like 2): involved in, IMP PMID:19767744
- Nfib (nuclear factor I/B): involved in, IMP PMID:17904922
- Fgf9 (fibroblast growth factor 9): acts upstream of or within, IGI with Fgfr1 (occurs in femur cartilage condensation; results in acquisition of features of hypertrophic chondrocyte) PMID:17544391; IMP (occurs in femur cartilage condensation; results in acquisition of features of hypertrophic chondrocyte) PMID:17544391
- Ift80 (intraflagellar transport 80): acts upstream of or within, IGI with Gli2 (results in acquisition of features of chondrocyte) PMID:23333501; IMP (results in acquisition of features of chondrocyte) PMID:23333501
- Npr2 (natriuretic peptide receptor 2): involved in, IMP PMID:17728275
- Col3a1 (collagen, type III, alpha 1): involved in, IMP PMID:31655293
- Six2 (sine oculis-related homeobox 2): acts upstream of or within, IMP (results in acquisition of features of chondrocyte) PMID:20515681
- Scx (scleraxis scleraxis bHLH transcription factor): involved in, IMP PMID:20059955
- Adamts7 (ADAM metallopeptidase with thrombospondin type 1 motif 7): involved in, IGI with Adamts12 PMID:29618652; IEA
- Fgfr1 (fibroblast growth factor receptor 1): acts upstream of or within, IGI with Fgf9 (occurs in femur cartilage condensation; results in acquisition of features of hypertrophic chondrocyte) PMID:17544391
- Pth1r (parathyroid hormone 1 receptor): acts upstream of or within, IGI with Runx2 (occurs in tibia; results in acquisition of features of hypertrophic chondrocyte) PMID:16476422; IMP (occurs in tibia; results in acquisition of features of chondrocyte) PMID:9832460
- Col2a1 (collagen, type II, alpha 1): acts upstream of or within, IMP (occurs in endochondral bone; results in acquisition of features of chondrocyte) PMID:11680679; IMP (occurs in long bone epiphysis) PMID:7590256 | involved in, IEP PMID:9119111; IEA; ISO
- Mef2c (myocyte enhancer factor 2C): acts upstream of or within, IGI with Mef2d (occurs in sternum; results in acquisition of features of hypertrophic chondrocyte) PMID:17336904
- Wnt7a (WNT family member 7A): involved in, IEA; ISO
- Bmpr1b (bone morphogenetic protein receptor, type 1B): acts upstream of or within, IGI with Trps1 PMID:18363966; IGI with Gdf5 PMID:18363966 | involved in, IMP PMID:24098149; IEA
- Fosl2 (fos-like antigen 2): acts upstream of or within, IMP PMID:15509771

Genes annotated directly: involved in, IEA (6):
- Adamts17 (ADAM metallopeptidase with thrombospondin type 1 motif 17)
- Mustn1 (musculoskeletal, embryonic nuclear protein 1)
- Tgfbi (transforming growth factor, beta induced)
- Wnt10b (WNT family member 10B)
- Wnt2b (wingless-type MMTV integration siteWNT)
- Wnt5b (WNT family member 5B)

Shown not to apply (1):
- Hes5 (hes family bHLH transcription factor 5): involved in, IMP PMID:17093926

Further genes annotated to more specific terms (31):
Acan Atf2 Axin2 Bmpr2 Bpnt2 Chst11 Chsy1 Col11a1 Col27a1 Comp Ctdspl2 Ecm1 Eif2ak3 Fgf18 Galnt3 Gusb Ihh Mex3c Mia3 Msx2 Nppc Poc1a Rarg Scube2 Serpinh1
Sfrp2 Smpd3 Sulf1 Sulf2 Tgfbr2 Trip11
